Organism: Danio rerio
Source: Alliance of Genome Resources disease annotations
Evidence codes: IEA electronic annotation

Associated genes (1):
- tbx22 (T-box transcription factor 22): implicated via orthology, IEA based on TBX22 (Hsa), Tbx22 (Mmu)

Disease: X-linked cleft palate with or without ankyloglossia
A cleft palate that has material basis in mutation in the TBX22 gene on chromosome Xq21.
Identifier: DOID:0060613
Synonyms: CPX; X-linked cleft palate; X-linked cleft palate and ankyloglossia
Parent terms: is a X-linked monogenic disease; is a cleft palate
